Disease: Bulbar signs
Species: Homo sapiens
Database: DisGeNET, all sources
UMLS: C1856507
Class: Finding

Score 0.1 to 0.3 (33):
ACTA1, ARSA, GBA1, GFAP, GSN, MT-ATP6, MT-ND1, MT-ND2, MT-ND3, MT-ND4, MT-ND5, MT-ND6, MT-TK, MT-TL1, MT-TV, MT-TW, NEB, PSAP, RYR1, ATXN1, TPM2, TPM3, PLA2G6, PLAA, MATR3,
FIG4, KLHL41, SLC39A14, CHMP2B, REEP1, SPG11, MYPN, KBTBD13
